extracellular matrix binding
Gallus gallus, Gene Ontology annotations

Binding to a component of the extracellular matrix.

Identifier: GO:0050840
Synonyms: extracellular matrix constituent binding
Parent terms: is a binding
Child terms with annotated genes: laminin binding (18); microfibril binding (5); collagen fibril binding (1)
Aspect: molecular function
Evidence codes: IBA biological aspect of ancestor; IEA electronic annotation; IMP mutant phenotype; TAS traceable author statement

Genes annotated directly (6):
- FBLN2 (fibulin 2): enables, IBA; IEA
- AGRN (agrin): enables, IMP PMID:8522611; IMP PMID:9151673
- SMOC2 (SPARC related modular calcium binding 2): enables, IBA
- CLEC14A (C-type lectin domain containing 14A): enables, IBA
- SMOC1 (SPARC related modular calcium binding 1): enables, IEA; IBA
- CDH2 (cadherin 2): enables, TAS PMID:15254905

Genes annotated directly: enables, IEA (15):
ADAMTS15, ADAMTS5, ADGRG1, CYR61, DCN, ELN, ITGA2B, ITGAV, ITGB3, NID1, OLFML2A, SPOCK2, TGFBI, THBS1, THSD1

Further genes annotated to more specific terms (21):
LTBP2, SHH, PXDN, SLIT2, ADAM9, VWA1, LGALS1A, MFAP5, LGALS1B, PLEKHA2, LGALS3, CHADL, LTBP1, ITGB1, ADAMTSL2, ADGRG6, TINAGL1, RPSA2, A0A8V0X5B8, NTN4, LRRC15
